Organism: Homo sapiens
Source: miEAA, miRWalk GO mature

microRNAs (1):
hsa-miR-335-5p

microRNA set: GO0004974 leukotriene receptor activity
